Organism: Homo sapiens
Source: Harmonizome dataset HPO Gene-Disease Associations
Set type: phenotype
Association: gene-phenotype associations by mapping disease genes to disease phenotypes
Measurement: association by data aggregation

Genes (92):
AKT1, ANTXR2, APC, ASPSCR1, AXIN2, BAX, BUB1, BUB1B, BUB3, CDK4, CDKN2A, CEP57, CHEK2, COL1A1, CTNNB1, DCC, DDIT3, DHCR24, DICER1, EP300, EWSR1, EXT1, EXT2, FGFR3, FH,
FLCN, FLNA, FOXC2, FOXO1, FUS, GNAS, HMGA2, HRAS, IDH1, IDH2, KIT, KLLN, KRAS, KRT17, LEMD3, MC1R, MCC, MDM2, MEN1, MLH1, MLH3, MSH2, MSH6, MTAP, NBN,
NF1, NF2, NOTCH3, NR4A3, NRAS, PAX3, PAX7, PDGFB, PDGFRA, PDGFRB, PDGFRL, PIK3CA, PLCD1, PMS2, PTCH1, PTCH2, PTEN, PTH1R, PTPN11, PTPN12, PTPRJ, RAD54B, RB1, RECQL4, RPS19,
SDHA, SDHB, SDHC, SDHD, SLC67A1, SOS1, SPRED1, SSX1, SSX2, SUFU, TAF15, TFG, TP53, TSC1, TSC2, WRN, WT1

Set: sarcoma
A usually aggressive malignant mesenchymal cell tumor most commonly arising from muscle, fat, fibrous tissue, bone, cartilage, and blood vessels. Sarcomas occur in both children and adults. The prognosis depends largely on the degree of differentiation (grade) of the tumor. Representative subtypes are liposarcoma, leiomyosarcoma, osteosarcoma, and chondrosarcoma.. A malignant mesenchymal neoplasm arising exclusively from the soft tissues. Representative examples include soft tissue sarcoma, extraosseous Ewing sarcoma/peripheral primitive neuroectodermal tumor, and malignant hemangiopericytoma.|Neoplasms developing from some structure of the connective and subcutaneous tissue. The concept does not refer to neoplasms located in connective or soft tissue.|A cancer that affects connective tissue resulting in mesoderm proliferation.|A malignant mesenchymal neoplasm arising from muscle tissue, adipose tissue, blood vessels, fibrous tissue, or other supportive tissues excluding the bones.|Type of cancer of the bone, cartilage, fat, muscle, blood vessels, or other connective or supportive tissue. (Experimental Factor Ontology, EFO_0000691)
Link: http://compbio.charite.de/hpoweb/showterm?id=HP:0100242
